Organism: Xenopus tropicalis
Source: Gene Ontology annotations
Aspect: molecular function
Evidence codes: IBA biological aspect of ancestor; IEA electronic annotation; ISS sequence or structural similarity

Genes annotated directly (7):
- aifm1 (apoptosis inducing factor, mitochondria associated 1): enables, IBA
- cybb (cytochrome b-245, beta polypeptide): enables, IBA
- duox1: enables, IEA; IBA
- duox2: enables, IEA; IBA
- kmo (kynurenine 3-monooxygenase (kynurenine 3-hydroxylase)): enables, ISS
- nox1: enables, IBA
- nox4: enables, IEA; IBA

Genes annotated directly: enables, IEA (4):
- fmo5 (flavin containing dimethylaniline monoxygenase 5 gene 1)
- fmo5.2 (flavin containing dimethylaniline monoxygenase 5 gene 2)
- LOC100489107 (dimethylaniline monooxygenase [N-oxide-forming] 5)
- LOC100489254 (dimethylaniline monooxygenase [N-oxide-forming] 5)

GO term: NAD(P)H oxidase H2O2-forming activity
Catalysis of the reaction: NAD(P)H + H+ + O2 = NAD(P)+ + H2O2.
Identifier: GO:0016174
Parent terms: is a oxidoreductase activity, acting on NAD(P)H, oxygen as acceptor
